LAVENDUSTIN A
Homo sapiens, DGIdb

Targets (5):
- SRC (SRC proto-oncogene, non-receptor tyrosine kinase): NCI
- MAPT (microtubule associated protein tau): DTC
- EHMT2 (euchromatic histone lysine methyltransferase 2): DTC
- POLK (DNA polymerase kappa): DTC
- VDR (vitamin D receptor): DTC
